Gene set: dauer entry (GO:0043053)
Species: Caenorhabditis elegans
Database: WormEnrichr library GO Biological Process GeneRIF Predicted zscore
Set type: genes predicted for the term from their co-expression with genes already linked to it

Genes (200):
aat-5, abts-3, ace-2, aex-3, akap-1, amt-3, apt-9, arcp-1, bug-1, C03H5.6, C26D10.6, C34B4.2, cab-1, cal-4, camt-1, cdka-1, ceh-18, cha-1, ckk-1, ckr-2, clh-2, cpna-5, daf-4, daf-5, daf-7,
dgk-1, dgk-3, dgk-5, DH11.5, dkf-2, dlk-1, dmsr-1, dmsr-8, dop-1, dop-2, dop-5, dyn-1, egl-10, egl-2, egl-21, egl-4, egl-8, exp-2, F10E7.9, F20A1.4, F20D6.8, F21D12.3, F28C1.3, F32B5.6, F32B5.7,
F46G10.2, F54C9.7, F54G2.1, F57C7.4, fbxl-1, flp-9, frm-3, frm-8, frpr-5, gap-1, gar-1, gar-2, gbb-1, gbb-2, gcy-28, gfrl-1, glb-24, glb-25, glc-3, gpa-7, gpcp-1, gpr-158, H01G02.3, H10E21.5, hda-4,
hif-1, ida-1, ilcr-1, jip-1, jnk-1, K02F2.5, K05F1.6, kcc-2, kcnl-1, kcnl-2, kcnl-3, kin-1, klp-4, klu-2, kvs-3, lev-10, lgc-39, lgc-50, lgc-56, lim-9, lin-14, lite-1, M02E1.1, madd-4, madf-9,
marc-5, mca-3, mec-1, mec-18, mec-4, mef-2, mfsd-6, mgl-2, mgl-3, mpz-1, nca-2, ncr-1, ncx-4, nep-11, nep-21, nep-26, nhr-138, nhr-6, nhr-88, nlp-14, nlp-8, npr-16, npr-2, npr-28, nrsn-1,
nrx-1, nssp-70, olrn-1, par-1, pde-1, pde-3, pde-4, pde-6, pdfr-1, pghm-1, pitp-1, pkc-1, plc-1, pll-1, prhg-1, ptl-1, qui-1, rabx-5, rbf-1, rgs-6, rimb-1, rpy-1, saeg-1, sbt-1, scd-2,
seb-3, shl-1, sipa-1, slo-2, snt-4, snt-5, srsy-2, syd-1, T04C9.1, T12A7.2, T28D6.5, tag-180, tax-6, tbc-8, tent-5, tmc-1, tom-1, tpa-1, trk-1, trp-2, trp-4, twk-2, tyra-3, unc-10, unc-103,
unc-104, unc-13, unc-14, unc-16, unc-2, unc-26, unc-31, unc-36, unc-41, unc-49, unc-58, unc-7, unc-77, unc-79, unc-80, unc-9, unk-1, VM106R.1, W05F2.7, xbx-5, Y105C5A.15, Y54G2A.26, Y71G10AR.4, ZC443.4, ZC581.9
